Organism: Drosophila melanogaster
Source: FlyEnrichr library GO Biological Process GeneRIF Predicted zscore
Set type: genes predicted for the term from their co-expression with genes already linked to it

Genes (99):
18w AGO1 babo bowl br Bruce bun Cad96Ca Cad99C Cap-H2 ci Cirl Dad dally DCP2 Dg Dhc64C DIP2 disp Dll dlp drl ds Dys ec
EcR ed Egfr emc en Eph Ephrin esn Fak Fas3 fj fng fra ft fz2 Gli gukh heph hh ihog InR Inx2 Inx3 Kdm2 kkv
klar kug mew mirr mle mth mthl5 N Nf1 Nipped-A noc Nrg Nrx-IV ogre Pcf11 PDZ-GEF pk PlexB Psi Ptp10D robo1 robo2 rols sano sas
sd Sema2b Ser shg sinu spen Src42A stan tara TBPH tkv Toll-7 Tollo trn tud uif unc-5 vari vg vn wnd Wnt5 zfh2 Zyx

Set: epithelium regeneration (GO:1990399)
